# Short nose (part 1 of 2)

Organism: Homo sapiens
Source: Human Phenotype Ontology gene annotations

Distance from nasion to subnasale more than two standard deviations below the mean, or alternatively, an apparently decreased length from the nasal root to the nasal tip.

Genes with this phenotype in their diseases (337):
- FBXO22: Tayoun-Maawali syndrome (OMIM:621184, 5/14)
- LONP1: CODAS syndrome (ORPHA:1458, very frequent)
- HEPACAM: Macrocephaly-intellectual disability-autism syndrome (ORPHA:210548, very rare)
- PIGN: multiple congenital anomalies-hypotonia-seizures syndrome 1 (OMIM:614080); Multiple congenital anomalies-hypotonia-seizures syndrome (ORPHA:280633, occasional)
- HOXB1: facial paresis, hereditary congenital, 3 (OMIM:614744, 1/1)
- DVL1: autosomal dominant Robinow syndrome 2 (OMIM:616331, 15/15); autosomal dominant Robinow syndrome 1 (OMIM:180700, 6/6); Autosomal dominant Robinow syndrome (ORPHA:3107, very frequent)
- MAP2K1: cardiofaciocutaneous syndrome 1 (OMIM:115150, 2/2); Cardiofaciocutaneous syndrome (ORPHA:1340, frequent)
- ZNHIT3: PEHO syndrome (ORPHA:2836, very frequent); PEHO syndrome (OMIM:260565)
- NRCAM: neurodevelopmental disorder with neuromuscular and skeletal abnormalities (OMIM:619833, 1/8)
- MAP2K2 (mitogen-activated protein kinase kinase 2): cardiofaciocutaneous syndrome 1 (OMIM:115150, 2/2); Cardiofaciocutaneous syndrome (ORPHA:1340, frequent)
- ZBTB24: immunodeficiency-centromeric instability-facial anomalies syndrome 2 (OMIM:614069)
- TRRAP: developmental delay with or without dysmorphic facies and autism (OMIM:618454)
- BMPER: diaphanospondylodysostosis (OMIM:608022)
- MAU2 (MAU2 sister chromatid cohesion factor): Cornelia de Lange syndrome (ORPHA:199, very frequent)
- KRAS: cardiofaciocutaneous syndrome 1 (OMIM:115150, 2/2); Oculoectodermal syndrome (ORPHA:3339, frequent); Cardiofaciocutaneous syndrome (ORPHA:1340, frequent); 1 more
- PHIP: PHIP-related behavioral problems-intellectual disability-obesity-dysmorphic features syndrome (OMIM:617991, 1/3)
- GTF2IRD2: Williams syndrome (ORPHA:904, very frequent)
- EDA: X-linked hypohidrotic ectodermal dysplasia (OMIM:305100)
- PLOD3: bone fragility with contractures, arterial rupture, and deafness (OMIM:612394, 1/1)
- SMARCC2: Coffin-Siris syndrome (ORPHA:1465, frequent)
- SPTBN1: developmental delay, impaired speech, and behavioral abnormalities (OMIM:619475, 1/29)
- PRMT7: short stature-brachydactyly-obesity-global developmental delay syndrome (OMIM:617157, 3/6)
- KCNJ11: DEND syndrome (ORPHA:79134, occasional)
- HDAC8: Cornelia de Lange syndrome (ORPHA:199, very frequent)
- WNT7A: Phocomelia, Schinzel type (ORPHA:2879, occasional)
- FKBP6: Williams syndrome (ORPHA:904, very frequent)
- CLIP2: Williams syndrome (ORPHA:904, very frequent)
- EIF4H: Williams syndrome (ORPHA:904, very frequent)
- MOCS1: sulfite oxidase deficiency due to molybdenum cofactor deficiency type A (OMIM:252150)
- SLC13A1: hyposulfatemia with skeletal dysplasia (OMIM:621654, 1/1)
- PPP1CB: Noonan syndrome-like disorder with loose anagen hair (ORPHA:2701, very frequent)
- IL1RAPL1: intellectual developmental disorder, X-linked 21 (OMIM:300143)
- GTF2I: Williams syndrome (ORPHA:904, very frequent)
- RAI1: Smith-Magenis syndrome (ORPHA:819, frequent)
- CACNA1G: spinocerebellar ataxia 42, early-onset, severe, with neurodevelopmental deficits (OMIM:618087, 1/4)
- MBD5: intellectual developmental disorder, autosomal dominant 1 (OMIM:156200)
- MARS2 (methionyl-tRNA synthetase 2, mitochondrial): combined oxidative phosphorylation defect type 25 (OMIM:616430, 2/2)
- SUFU: Microform holoprosencephaly (ORPHA:280200, occasional)
- PIGU: glycosylphosphatidylinositol biosynthesis defect 21 (OMIM:618590, 1/5)
- TCF20: developmental delay with variable intellectual impairment and behavioral abnormalities (OMIM:618430)
- MED13L: Developmental delay-facial dysmorphism syndrome due to MED13L deficiency (ORPHA:369891, occasional)
- TGIF1: Microform holoprosencephaly (ORPHA:280200, occasional)
- RAC3: neurodevelopmental disorder with structural brain anomalies and dysmorphic facies (OMIM:618577, 1/1)
- PLA2G6: neurodegeneration with brain iron accumulation 2A (OMIM:256600)
- GRIN2A: Early-onset epileptic encephalopathy and intellectual disability due to GRIN2A mutation (ORPHA:289266, occasional); epilepsy, focal, with speech disorder and with or without impaired intellectual development (OMIM:245570, 1/8)
- NXN: robinow syndrome, autosomal recessive 2 (OMIM:618529, 2/3); Autosomal recessive Robinow syndrome (ORPHA:1507, very frequent)
- BMP2: short stature, facial dysmorphism, and skeletal anomalies with or without cardiac anomalies 1 (OMIM:617877, 12/12)
- TONSL: spondyloepimetaphyseal dysplasia, sponastrime type (OMIM:271510); SPONASTRIME dysplasia (ORPHA:93357, occasional)
- MLXIPL: Williams-Beuren syndrome (OMIM:194050, frequent)
- PTH1R: Blomstrand lethal chondrodysplasia (ORPHA:50945, very frequent)
- AFF4: cognitive impairment - coarse facies - heart defects - obesity - pulmonary involvement - short stature - skeletal dysplasia syndrome (OMIM:616368, 1/3); Cognitive impairment-coarse facies-heart defects-obesity-pulmonary involvement-short stature-skeletal dysplasia syndrome (ORPHA:444077, occasional)
- MYH3: Freeman-Sheldon syndrome (OMIM:193700, 1/1)
- HDAC6: X-linked dominant chondrodysplasia, Chassaing-Lacombe type (OMIM:300863); X-linked dominant chondrodysplasia, Chassaing-Lacombe type (ORPHA:163966, very frequent)
- DSE: Musculocontractural Ehlers-Danlos syndrome (ORPHA:2953, very frequent); Ehlers-Danlos syndrome, musculocontractural type 2 (OMIM:615539)
- ASXL3: Bainbridge-Ropers syndrome (OMIM:615485, 4/7)
- WAC: Facial dysmorphism-developmental delay-behavioral abnormalities syndrome due to 10p11.21p12.31 microdeletion (ORPHA:284169, occasional)
- GGCX: vitamin K-dependent clotting factors, combined deficiency of, type 1 (OMIM:277450)
- NCF1: Williams syndrome (ORPHA:904, very frequent)
- RFC2: Williams syndrome (ORPHA:904, very frequent)
- TCTN3: Orofaciodigital syndrome type 4 (ORPHA:2753, very frequent)
- ZMYM2: neurodevelopmental-craniofacial syndrome with variable renal and cardiac abnormalities (OMIM:619522, 1/19)
- ATP6V1E1: Autosomal recessive cutis laxa type 2, classic type (ORPHA:357074, very frequent)
- GPC6: autosomal recessive omodysplasia (OMIM:258315); Autosomal recessive omodysplasia (ORPHA:93329, occasional)
- FGFR1: Microform holoprosencephaly (ORPHA:280200, occasional); osteoglophonic dysplasia (OMIM:166250, 1/5); Trigonocephaly 1 (OMIM:190440, 1/1); 2 more
- NRAS: large congenital melanocytic nevus (OMIM:137550)
- FBXO11: intellectual developmental disorder with dysmorphic facies and behavioral abnormalities (OMIM:618089, 1/20)
- WNT5A: autosomal dominant Robinow syndrome 1 (OMIM:180700, 6/6); Autosomal dominant Robinow syndrome (ORPHA:3107, very frequent)
- DNAJC30: Williams syndrome (ORPHA:904, very frequent)
- VPS53 (VPS53 subunit of GARP complex): pontocerebellar hypoplasia type 2E (OMIM:615851, 2/2)
- BUD23: Williams syndrome (ORPHA:904, very frequent)
- PRPS1: phosphoribosylpyrophosphate synthetase superactivity (OMIM:300661, 1/1)
- CAV1: partial lipodystrophy, congenital cataracts, and neurodegeneration syndrome (OMIM:606721, 1/2)
- PEX6: peroxisome biogenesis disorder 4B (OMIM:614863)
- TOP2B: B-cell immunodeficiency, distal limb anomalies, and urogenital malformations (OMIM:609296, 1/1)
- KDM6A: Kabuki syndrome 1 (OMIM:147920, 2/2)
- MN1: CEBALID syndrome (OMIM:618774, 3/3)
- ARSL: Brachytelephalangic chondrodysplasia punctata (ORPHA:79345, very frequent); X-linked chondrodysplasia punctata 1 (OMIM:302950)
- APC: Cenani-Lenz syndrome (ORPHA:3258, occasional)
- PAX3: Craniofacial-deafness-hand syndrome (ORPHA:1529, very frequent); Waardenburg syndrome type 1 (ORPHA:894, very frequent); craniofacial-deafness-hand syndrome (OMIM:122880)
- FOXG1: FOXG1 syndrome due to 14q12 microdeletion (ORPHA:261144, frequent)
- HRAS: large congenital melanocytic nevus (OMIM:137550)
- SMO: congenital hypothalamic hamartoma syndrome (OMIM:241800)
- SHOC2: Noonan syndrome-like disorder with loose anagen hair (ORPHA:2701, very frequent)
- CTCF: CTCF-related neurodevelopmental disorder (ORPHA:363611, occasional)
- HSPA9: even-plus syndrome (OMIM:616854)
- EFTUD2 (elongation factor Tu GTP binding domain containing 2): mandibulofacial dysostosis-microcephaly syndrome (OMIM:610536); Mandibulofacial dysostosis-microcephaly syndrome (ORPHA:79113, very frequent)
- RNF13: developmental and epileptic encephalopathy, 73 (OMIM:618379, 1/3); RNF13-related severe early-onset epileptic encephalopathy (ORPHA:544503, frequent)
- SLC26A2: Achondrogenesis type 1B (ORPHA:93298, very frequent)
- SMOC1: microphthalmia with limb anomalies (OMIM:206920)
- CDKN1C: IMAGe syndrome (OMIM:614732, 11/11)
- UBE3B: oculocerebrofacial syndrome, Kaufman type (OMIM:244450)
- SPECC1L (sperm antigen with calponin homology and coiled-coil domains 1 like): SPECC1L-related hypertelorism syndrome (ORPHA:1519, frequent); Teebi hypertelorism syndrome 1 (OMIM:145420)
- ADSL (adenylosuccinate lyase): adenylosuccinate lyase deficiency (OMIM:103050); Adenylosuccinate lyase deficiency (ORPHA:46, very frequent)
- PPP1R21: neurodevelopmental disorder with hypotonia, facial dysmorphism, and brain abnormalities (OMIM:619383, 3/3)
- SNRPN: Prader-Willi syndrome due to translocation (ORPHA:177907, occasional)
- MIR140: spondyloepiphyseal dysplasia, nishimura type (OMIM:618618, 3/3)
- USB1 (U6 snRNA biogenesis phosphodiesterase 1): poikiloderma with neutropenia (OMIM:604173, 1/3)
- BRAF: cardiofaciocutaneous syndrome 1 (OMIM:115150, 2/2); Cardiofaciocutaneous syndrome (ORPHA:1340, frequent)
- SYT1: infantile hypotonia-oculomotor anomalies-hyperkinetic movements-developmental delay syndrome (OMIM:618218); Infantile hypotonia-oculomotor anomalies-hyperkinetic movements-developmental delay syndrome (ORPHA:522077, occasional)
- CCDC88A: PEHO-like syndrome (OMIM:617507, 3/3)
- DHCR24: desmosterolosis (OMIM:602398); Desmosterolosis (ORPHA:35107, frequent)
- NEDD4L: periventricular nodular heterotopia 7 (OMIM:617201, 1/7)
- TMEM270: Williams syndrome (ORPHA:904, very frequent)
- NCAPG2: Khan-Khan-Katsanis syndrome (OMIM:618460, 1/2)
- PPP2R5D: Houge-Janssens syndrome type 1 (ORPHA:457279, occasional)
- HECTD4: neurodevelopmental disorder with seizures, spasticity, and complete or partial agenesis of the corpus callosum (OMIM:620250, 1/7)
- GATA4: 8p23.1 microdeletion syndrome (ORPHA:251071, frequent)
- SMC3: Cornelia de Lange syndrome (ORPHA:199, very frequent)
- PYCR2: leukodystrophy, hypomyelinating, 10 (OMIM:616420)
- PUF60 (poly(U) binding splicing factor 60): 8q24.3 microdeletion syndrome (OMIM:615583)
- BPNT2: chondrodysplasia with joint dislocations, gPAPP type (OMIM:614078)
- EHMT1: Kleefstra syndrome due to 9q34 microdeletion (ORPHA:96147, very frequent)
- DDB1 (damage specific DNA binding protein 1): White-Kernohan syndrome (OMIM:619426, 4/8)
- SLC2A10: Arterial tortuosity syndrome (ORPHA:3342, occasional)
- RAB18: Warburg micro syndrome 3 (OMIM:614222); Micro syndrome (ORPHA:2510, very frequent)
- TCTN2: Meckel syndrome 8 (OMIM:613885, 1/5)
- GNAI1: neurodevelopmental disorder with hypotonia, impaired speech, and behavioral abnormalities (OMIM:619854, 8/24)
- MEF2C: 5q14.3 microdeletion syndrome (ORPHA:228384, frequent); neurodevelopmental disorder with hypotonia, stereotypic hand movements, and impaired language (OMIM:613443, 3/6)
- SMARCE1: Coffin-Siris syndrome (ORPHA:1465, frequent)
- PRKAR1A: Acrodysostosis (ORPHA:950, very frequent)
- LRP4: Cenani-Lenz syndrome (ORPHA:3258, occasional)
- ARID1A (AT-rich interaction domain 1A): Coffin-Siris syndrome (ORPHA:1465, frequent)
- ZIC2: Microform holoprosencephaly (ORPHA:280200, occasional)
- PIGF: onychodystrophy, osteodystrophy, impaired intellectual development, and seizures syndrome (OMIM:619356, 1/2)
- TRIP12: Clark-Baraitser syndrome (OMIM:617752, 2/16)
- CDON: Microform holoprosencephaly (ORPHA:280200, occasional)
- ZNF462: Weiss-Kruszka Syndrome (ORPHA:502430, frequent); Weiss-Kruszka syndrome (OMIM:618619, 11/24)
- GJA1: Oculodentodigital dysplasia (ORPHA:2710, frequent); oculodentodigital dysplasia (OMIM:164200, 4/8)
- MED16: Guillouet-Gordon syndrome (OMIM:621220, 1/21)
- DPM2 (dolichyl-phosphate mannosyltransferase subunit 2, regulatory): congenital muscular dystrophy with intellectual disability and severe epilepsy (OMIM:615042); Congenital muscular dystrophy with intellectual disability and severe epilepsy (ORPHA:329178, occasional)
- FLNA: Otopalatodigital syndrome type 2 (ORPHA:90652, very frequent); otopalatodigital syndrome type 1 (OMIM:311300)
- ATP6V1A: Autosomal recessive cutis laxa type 2, classic type (ORPHA:357074, very frequent)
- DISP1: Microform holoprosencephaly (ORPHA:280200, occasional)
- PTEN: macrocephaly-autism syndrome (OMIM:605309); Macrocephaly-intellectual disability-autism syndrome (ORPHA:210548, very rare); Bannayan-Riley-Ruvalcaba syndrome (ORPHA:109, occasional)
- PPP1R12A: genitourinary and/or brain malformation syndrome (OMIM:618820, 1/12)
- VPS33A: Mucopolysaccharidosis-like syndrome with congenital heart defects and hematopoietic disorders (ORPHA:505248, occasional)
- GTF2IRD1 (GTF2I repeat domain containing 1): Williams syndrome (ORPHA:904, very frequent)
- TBL1XR1: Pierpont syndrome (OMIM:602342)
- SLC35D1 (solute carrier family 35 member D1): schneckenbecken dysplasia (OMIM:269250, 1/2)
- POLR1A: acrofacial dysostosis Cincinnati type (OMIM:616462, 1/1); Burn-McKeown syndrome (ORPHA:1200, occasional)
- NODAL: Microform holoprosencephaly (ORPHA:280200, occasional)
- VARS1: neurodevelopmental disorder with microcephaly, seizures, and cortical atrophy (OMIM:617802, 1/2)
- COG7 (component of oligomeric golgi complex 7): COG7-congenital disorder of glycosylation (OMIM:608779)
- KDM6B: neurodevelopmental disorder with coarse facies and mild distal skeletal abnormalities (OMIM:618505, 6/6)
- B3GLCT: Peters plus syndrome (ORPHA:709, occasional)
- FRYL: Pan-Chung-Bellen syndrome (OMIM:621049, 1/14)
- EBF3 (EBF transcription factor 3): Distal deletion 10q syndrome (ORPHA:96148, very rare)
- MAF: Aymé-Gripp syndrome (ORPHA:1272, frequent); Ayme-Gripp syndrome (OMIM:601088, 13/15)
- STX1A: Williams syndrome (ORPHA:904, very frequent)
- MTOR: macrocephaly-intellectual disability-neurodevelopmental disorder-small thorax syndrome (OMIM:616638, 4/4)
- WASHC5 (WASH complex subunit 5): 3C syndrome (ORPHA:7, frequent)
- PDGFRB: acroosteolysis-keloid-like lesions-premature aging syndrome (OMIM:601812, 1/4)
- LMNB1 (lamin B1): microcephaly 26, primary, autosomal dominant (OMIM:619179, 1/7)
- MYCN: Megalencephaly-Polydactyly Syndrome (OMIM:620748, 1/1)
- PLCB3: spondylometaphyseal dysplasia with corneal dystrophy (OMIM:618961, 2/2)
- ALG9: ALG9-CDG (ORPHA:79328, occasional); ALG9-congenital disorder of glycosylation (OMIM:608776, 1/4)
- CDH11: Teebi hypertelorism syndrome 2 (OMIM:619736, 15/19)
- TXNL4A: Burn-McKeown syndrome (ORPHA:1200, occasional)
- FGF8: Microform holoprosencephaly (ORPHA:280200, occasional)
- SATB2: SATB2-associated syndrome due to a chromosomal rearrangement (ORPHA:251028, occasional)
- SOX11: intellectual developmental disorder with microcephaly and with or without ocular malformations or hypogonadotropic hypogonadism (OMIM:615866, 1/2); Coffin-Siris syndrome (ORPHA:1465, frequent)
- SIX3 (SIX homeobox 3): Microform holoprosencephaly (ORPHA:280200, occasional)
- RNU4-2: neurodevelopmental disorder with hypotonia, brain anomalies, distinctive facies, and absent language (OMIM:620851, 1/49)
- VPS35L: 3C syndrome (ORPHA:7, frequent)
- DPYD: 1p21.3 microdeletion syndrome (ORPHA:293948, frequent)
- SMARCA4 (SWI/SNF related BAF chromatin remodeling complex subunit ATPase 4): Coffin-Siris syndrome (ORPHA:1465, frequent)
- GMNN: Meier-Gorlin syndrome 6 (OMIM:616835)
- CCDC22: 3C syndrome (ORPHA:7, frequent)
- PIGT: multiple congenital anomalies-hypotonia-seizures syndrome 3 (OMIM:615398)
- ATAD3A: Ocular anomalies-axonal neuropathy-developmental delay syndrome (ORPHA:496790, occasional); Harel-Yoon syndrome (OMIM:617183, 1/8)
- DNMT3B: immunodeficiency-centromeric instability-facial anomalies syndrome 1 (OMIM:242860, 20/20)

Identifier: HP:0003196
Synonyms: Decreased length of nose; Hypoplastic nose; Nasal hypoplasia; Shortened nose
Parent terms: is a Abnormal nasal morphology
